Gene list: DG(20:5n3/0:0/22:6n3)
Species: Homo sapiens
Database: Harmonizome dataset HMDB Metabolites of Enzymes
Link: http://www.hmdb.ca/metabolites/HMDB56383
Set type: metabolite
Association: protein-metabolite associations by manual literature curation
Measurement: association by literature curation

Genes (108):
AGK, AKAP13, ARAF, ARHGAP29, ARHGAP45, ARHGEF2, ARHGEF28, AWAT1, AWAT2, BRAF, CDC42BPA, CDC42BPB, CDC42BPG, CDIPT, CDS1, CDS2, CEL, CHPT1, CIT, DAGLA, DAGLB, DEF8, DGAT1, DGAT2, DGAT2L6,
DGKA, DGKB, DGKD, DGKE, DGKG, DGKH, DGKI, DGKK, DGKQ, GAL3ST1, GMIP, KSR1, KSR2, LIPC, LIPE, LIPF, LIPG, LPL, MOGAT1, MOGAT2, MOGAT3, MYO9B, PCYT1A, PGS1, PITPNM1,
PLCB1, PLCB2, PLCB3, PLCB4, PLCD1, PLCD3, PLCD4, PLCE1, PLCG1, PLCG2, PLCH1, PLCH2, PLCZ1, PLEKHM1, PLEKHM3, PLPP1, PLPP2, PLPP3, PNLIP, PNLIPRP1, PNLIPRP2, PNLIPRP3, PNPLA2, PNPLA3, PNPLA4,
PRKCA, PRKCB, PRKCD, PRKCE, PRKCG, PRKCH, PRKCI, PRKCQ, PRKCZ, PRKD1, PRKD2, PRKD3, RAF1, RAPGEF2, RASGRP1, RASGRP2, RASGRP4, RASSF1, ROCK1, ROCK2, SGMS1, SGMS2, SLC27A1, STAC3, TNS2,
TRPC3, TRPC6, TRPC7, UNC13A, UNC13B, UNC13C, VAV2, VAV3
